Relations of Homo sapiens PPIG in MSigDB transcription factor motif sets, through Pathway Commons

PPIG has its expression controlled by ATF2; CREB1; E2F1; E2F4; ELK1; ETS1; GTF2A1; GTF2A2; MAZ; MYB; RB1; SP1; TFDP1; TFDP2.